# CENPT (centromere protein T)

Organism: Homo sapiens
Source: ChEA3 tissue library, osteoblast
Content: genes co-expressed with the factor in samples of this tissue

Co-expressed genes (300):
MPP3, TMEM86B, LY6G5B, GNB3, PRSS53, FBXL6, SEC24C, ACADVL, KLHL17, ASB16, PACS1, COG1, SNAPC4, TUBG2, PLXNA3, TRPM4, ZMIZ2, PPIL2, MATCAP1, NRBP2, RP4-583P15.15, GBA2, CCDC188, CLK2, INPPL1,
PROSER3, LCAT, SUGP2, TTC31, NOM1, IL18BP, ARFGAP1, PLXNB3, RP11-274B21.4, ATAT1, STX4, TRAPPC14, POM121, TMEM175, ACP2, LENG8, TAOK2, FCHSD1, PIAS3, RHBDL1, ZDHHC8BP, ZNF692, DOK3, CEP170B, ARHGAP33,
GRIPAP1, GS1-393G12.13, RIPOR1, RAPGEFL1, TESK1, AGER, VPS9D1, INPP5E, POM121C, DOCK6, EHBP1L1, NEURL4, RTEL1-TNFRSF6B, AFG3L1P, TNK2, FAM156B, PPP2R5B, MSTO2P, FAM156A, GGA3, PLCB3, S100A1, MINK1, SMARCD3, RHOT2,
ATP13A2, LIME1, SIRT7, ZNF274, HPX, GABBR1, PCBP4, SYVN1, CCN1, RTEL1, PXN, MBD1, TAF1C, TNPO2, RP11-274B21.3, CC2D1A, SPPL2B, TMEM256-PLSCR3, NFATC2IP, ZDHHC8, CLASRP, KLC1, KMT2B, TRIOBP, PDLIM7,
MOGS, ABCB8, FHIP1B, RP11-384K6.6, DDTL, RUSC1, LDLRAD2, MSH5-SAPCD1, RUSC2, ACAP3, AGAP9, EP400P1, SRPK3, TNFRSF25, GMIP, LAG3, RP11-419C5.2, AGAP4, OTUD3, LRCH4, HARS2, TUBB2BP1, CACNB1, KRTCAP3, CATSPERH,
CDH24, GOLGA8A, C1QTNF12, MBD6, AGAP6, NDOR1, ZNF276, SPRED3, PABPC1L, DDX42, SLC26A10P, AKAP17A, EPN2, FAM219B, C2CD2L, SETD1A, SLC12A4, MED15, SRRM2, SYN1, TMEM178A, RP11-488L18.4, KCTD13, SULT1A3, ARHGEF1,
CACNB3, PRKRIP1, ALS2CL, SLC39A13, MICAL3, CDC42SE1, ZNF789, MPRIP, FBRS, TEX14BP, LAT, IFFO1, ARTN, SLC7A6, CPSF7, SPG7, VAMP1, TBC1D3B, ULK3, MAPK8IP3, CAMTA2, ACIN1, CCNL2, GOLGA8B, ATXN2L,
DOT1L, DENND4B, CNTROB, CTC-281F24.5, TAFAZZIN, CDK5RAP3, CAPRIN2, TENT4A, PI4KAP2, STX16, COPS7B, BEST4, ANKRD52, HOOK2, DMAP1, STX1B, HNRNPH1, LPAR2, PHB1P9, NPIPA1, MMP25, UBE2G2, SS18L1, INHA, ADAMTS7P3,
BRD9, RP11-159D12.5, GDPD3, PRPF3, SNRNP70, RP11-793H13.10, WDR90, NBEAL2, TYK2, PLAGL1, SLC17A9, TEN1-CDK3, WSB1, POFUT2, MAPK11, SEC61A2, PRR14, GBF1, ATP2A1, TEPSIN, FHIP2B, TSHZ3, STING1, MAN2C1, ADGRE5,
SRRM1, TMEM198, TBC1D24, MEAK7, SLC9A1, ODF2, RP11-48B14.1, ADCY6, PHLDB1, TRIM3, GPR173, FUS, OSBPL7, HCN3, DDX39B, CACNA2D2, RP11-274B21.2, MAP1S, GLI4, GSDMB, QSOX1, PTPN23, SRRT, GCKR, LTB4R,
ATN1, GAPDHP1, DUS1L, KHDC4, DCBLD1, INCA1, BLCAP, TBC1D3L, ZGPAT, MTMR11, METTL3, PPDPF, MAST2, NBPF15, NLGN2, NXF1, CEACAM19, PLEKHG2, FBXO9, ARPC4-TTLL3, EXTL1, USP20, SLC7A5, CDK3, CRTC2,
CAVIN4, HDAC10, ZNF337, TMEM214, BTN2A1, PLEKHG5, EWSR1, LUC7L, PILRB, MC1R, PABIR2, SEPTIN8, PPIEL, SLFNL1, IFFO2, SELENON, RNF121, ZNF512B, ZNF341, TMEM184B, RP11-521C10.1, BAZ2A, ATP2C2, DGKQ, BRICD5
